# regulation of platelet activation

Organism: Homo sapiens
Source: miEAA, miRPathDB GO Biological process mature

microRNAs (2):
- hsa-miR-143-3p
- hsa-miR-29b-3p
